Disease: immunodeficiency 30
Species: Danio rerio
Database: Alliance of Genome Resources disease annotations
Description: A T cell and NK cell immunodeficiency characterized by absence of responses to IL12 and IL23 in T calls and NK cells that has material basis in homozygous or compound heterozygous mutation in the IL12RB1 gene on chromosome 19p13.11.
Identifier: DOID:0111990
Synonyms: IL12RB1 Deficiency; IMD30; Mendelian susceptibility to interleukin 12 receptor beta 1 deficiency; Mendelian susceptibility to mycobacterial diseases due to complete IL12RB1 deficiency; MSMD due to complete IL12RB1 deficiency; MSMD due to complete interleukin 12 receptor beta 1 deficiency
Parent terms: is a autosomal recessive disease; is a T cell and NK cell immunodeficiency
Evidence codes: IEA electronic annotation

Associated genes (1):
- il12rb1 (interleukin 12 receptor subunit beta 1): implicated via orthology, IEA based on IL12RB1 (Hsa)
